Chondroitin sulfate
Homo sapiens, Harmonizome dataset HMDB Metabolites of Enzymes

Any of a class of 10--60 kDa glycosaminoglycan sulfates, widely distributed in cartilage and other mammalian connective tissues. (Chemical Entities of Biological Interest Ontology, CHEBI_37397)

Link: http://www.hmdb.ca/metabolites/HMDB00580
Set type: metabolite
Association: protein-metabolite associations by manual literature curation
Measurement: association by literature curation

Genes (10):
ADAMTS1, ARSB, CSPG4, NCAN, UGT1A1, UGT1A4, UGT1A6, UGT1A9, UGT2B4, UGT2B7
